# ZNF605 (zinc finger protein 605)

Organism: Homo sapiens
Source: ChEA3, Enrichr query co-occurrence library
Content: the 300 genes that most often appear with the factor in gene lists submitted for enrichment analysis

Co-occurring genes (299):
EGR1, NCOA3, ZNF84, FZD9, BHLHE40, ZNF91, ZNF260, PXDN, ZNF268, CHD6, CADPS2, ZNF107, LCOR, DDR2, PKN1, PCDHB16, ZNF493, ZNF420, HOOK1, LRIG1, ZNF253, PDPK1, SERPINB8, ZNF117, TRPS1,
NFIB, HHAT, CHEK2, ZNF10, VSIG2, ZNF585A, HOOK2, AURKB, ZNF594, ATRX, ZNF606, BCL11A, ZNF33B, BPTF, SLC8A1, VEGFA, DMTF1, CELSR1, TCF7L2, PLPPR3, POLR1B, PIGU, CDK6, GDF15, SLC7A11,
TTC14, ZNF569, ZNF83, RFX3, NFIA, ZNF711, SOCS2, IGFBP5, CCDC88A, ZNF585B, SMIM29, KLF12, CHML, ARID5B, ZNF37A, ATOSA, VLDLR, ZMYND8, ZNF302, NIBAN1, BAZ2B, DDIT4, KIF5C, REPS2, ZNF615,
NREP, ZNF248, SLC39A10, PRKCSH, BCAT1, BBX, NRCAM, VAV3, RFX7, LPAR1, ZNF397, CTDSP2, SERTAD4, RETREG1, ZNF529, PTP4A3, DOCK10, PLCB4, ZBTB20, RNF213, ZNF43, TGFBR3, PPP1R9A, EFHC1, CXCL10,
VCAN, COLEC11, RAB30, JMY, ABCB1, SAMD9, FANCA, ARL4C, AHI1, F2R, FKBP5, CDH2, ZNF780B, CDKN1A, NBEA, NAPEPLD, PARP12, POLR1G, NFAT5, ZFP62, FOS, MELTF, PLEKHA5, MYO5C, MLF2,
SLFN5, LMO7, DZIP3, IFIT3, ZFP14, SESN3, TTC3, SATB1, PMAIP1, FGFR1, ARHGAP42, ZNF680, ZKSCAN1, VPS13A, ZNF33A, SLC38A1, JUN, TP53INP1, BMPR2, TRIB3, ITPR2, B3GNT2, LUC7L3, TC2N, DDX17,
ZNF226, PLCB1, GABRB3, NOVA1, ZNF667, ZNF462, SEMA3A, ZHX1, ROBO1, ZNF544, PBX1, IFI44, PTPN13, STEAP2, SYNE1, RNF144B, SAMD12, SCN8A, HECTD2, ZNF607, ZNF138, MAP1B, IQGAP2, PIK3R3, SOX5,
ARRDC4, PCK2, KLHL24, PSAT1, ZNF300, ZNF345, DST, CHIC1, THBS1, PPP3CA, IGF1R, ANK3, LRATD2, CCN2, EPHA4, TET2, LRRC8D, UBN2, ETNK1, MTUS1, ALDH1L2, GNPDA1, CFAP44, CEP126, IKZF2,
MGAT4A, PRKACB, NEXN, IFT81, CCND2, PGM2L1, CCND1, CADM1, ZFP3, NSD1, FAM169A, ALCAM, KIT, SLC7A1, MEST, OGT, FGD6, PGF, NEDD4L, RNF125, CREBRF, ZNF682, PMEPA1, DAPK1, CHN1,
TRIM2, MPHOSPH9, ACADSB, INPP4B, NUFIP2, METAP2, PCMTD2, QSER1, GASK1B, DDAH1, PEG10, ZFHX3, XAF1, DNMT3A, PRP4K, EMB, SMIM14, ZNF189, ZNF772, ZNF518A, HERC6, SLC6A9, ZNF638, PSD3, NRP1,
TMOD2, DDIT3, RALGAPA1, SCIN, VGLL3, ZNF451, ZNF573, DMXL1, FAM135A, PGAP1, FMN1, TMEM67, MNS1, CCPG1, PHACTR2, JMJD1C, GDPD1, ARFGEF3, FAM167A, ACVR1C, PNISR, GPM6B, ZIC2, NRIP1, BRWD1,
ZNF566, ZNF140, ZNF618, ZNF329, ZNF793, SYNE2, NEGR1, PDE5A, CNTNAP2, MGST1, XK, SRGAP1, PUS7L, DPYSL3, PRKG1, WNK3, ZMYM2, ATF3, GUCY1A1, TXNIP, AKAP9, NAV2, TENM4, MKI67
